# Increased Circulating Renin Level MP:0003352

Organism: Mus musculus
Source: Enrichr library MGI Mammalian Phenotype Level 4 2024
Set type: genes associated with a phenotype
Resource: http://www.informatics.jax.org/

Genes (20):
- Ace (angiotensin I converting enzyme)
- Agt (angiotensinogen)
- Agtr1a (angiotensin II receptor, type 1a)
- Clcn2 (chloride channel, voltage-sensitive 2)
- Clcnka (chloride channel, voltage-sensitive Ka)
- Cyp11b1 (cytochrome P450, family 11, subfamily b, polypeptide 1)
- Eln (elastin)
- Gja5 (gap junction protein, alpha 5)
- Myh11 (myosin, heavy polypeptide 11, smooth muscle)
- Ncf1 (neutrophil cytosolic factor 1)
- Nos3 (nitric oxide synthase 3, endothelial cell)
- Nr3c2 (nuclear receptor subfamily 3, group C, member 2)
- Slc12a1 (solute carrier family 12, member 1)
- Slc4a4 (solute carrier family 4 (anion exchanger), member 4)
- Tgfb1 (transforming growth factor, beta 1)
- Vamp8 (vesicle-associated membrane protein 8)
- Vav2 (vav guanine nucleotide exchange factor 2)
- Vav3 (vav guanine nucleotide exchange factor 3)
- Vdr (vitamin D (1,25-dihydroxyvitamin D3) receptor)
- Wnk4 (WNK lysine deficient protein kinase 4)
